Set: hsa-miR-4515
Species: Homo sapiens
Database: Harmonizome dataset TargetScan Predicted Conserved microRNA Targets
Link: http://www.targetscan.org/cgi-bin/targetscan/vert_70/targetscan.cgi?mirg=hsa-miR-4515
Set type: microRNA
Association: target gene-microRNA associations predicted using conserved miRNA seed sequences
Measurement: association by computational motif search

Genes (119):
RAPGEF4, AGO1, RGS4, TBX3, CLK2, LRP3, DOCK5, NR3C2, APPBP2, AHCYL1, TBL1XR1, DSTYK, DACT1, ADD2, TRA2B, GOLPH3L, CNGA3, ARHGEF10, LRRC59, ADAM11, MIA3, ACTL10, GABRE, ZNF385A, TMPRSS11BNL,
RAP1GDS1, SLC9A5, HYAL3, SGIP1, NXPE3, FBXO45, CHP1, PTGFRN, RBM8A, SPTB, DCLK1, GALNT14, NRP2, CAVIN1, DTX1, CDC50A, KIF4A, ELAVL1, LDB2, ZBTB7B, SENP5, NFKBID, SOCS3, KRT15, RNF207,
AMMECR1L, PARVA, TBX5, PPT2, VTA1, ZNF706, SHANK3, ST8SIA2, FOXO1, SLC38A3, RIT1, SLC38A5, WNT7B, SDC3, USP9X, CHAD, YTHDC1, LDLRAD2, AFAP1, AGAP1, RANBP10, SPATS2L, CBL, NECAB1, DYRK1A,
CACNG2, SEC61A1, SLC30A8, NKX3-1, LENG9, BHLHE22, RTL5, TPM3, UBE2W, DAZ4, DAZ1, DAZ2, DAZ3, RIOX2, IQSEC1, HOXB8, KDM6B, ZBTB44, FBXO41, VAT1, RAI1, CBX5, NLGN2, RAB3GAP2, ADGRL1,
VANGL1, RBM14, STK4, CCND2, ATRX, WIPF2, RBMS3, GRB2, PHF21A, FNBP1, CREBZF, MEF2D, SLC24A2, NUFIP2, GIPC3, SH3PXD2A, NSD1, LRP6, ZFTA
